# PMC10796102__F6

Organism: Homo sapiens
Source: Harmonizome dataset PFOCR Pathway Figure Associations 2024
Set type: pathway
Association: protein-pathway associations extracted from figures in published literature
Measurement: association by literature curation

Action of cerebral lymphatic system in brain diseases due to impaired renal function (Pathway Figure Optical Character Recognition, )

Genes (7):
- DUSP1 (dual specificity phosphatase 1)
- UNK (unk zinc finger)
- DUSP16 (dual specificity phosphatase 16)
- AHR (aryl hydrocarbon receptor)
- DUSP5 (dual specificity phosphatase 5)
- DUSP8 (dual specificity phosphatase 8)
- TH (tyrosine hydroxylase)

Study: PMC10796102
Link: https://pfocr.wikipathways.org/figures/PMC10796102__F6.html
